Organism: Mus musculus
Source: Alliance of Genome Resources disease annotations
Evidence codes: IEA electronic annotation

Associated genes (1):
- Slc5a1 (solute carrier family 5 (sodium/glucose cotransporter), member 1): implicated via orthology, IEA based on SLC5A1 (Hsa)

Disease: glucose-galactose malabsorption
A glucose metabolism disease characterized by a defect in glucose and galactose transport across the intestinal brush border, resulting in neonatal onset of life-threatening watery diarrhea and dehydration, that has material basis in homozygous mutation in the SLC5A1 gene on chromosome 22q12.3.
Identifier: DOID:0070563
Synonyms: carbohydrate intolerance; complex carbohydrate intolerance; congenital glucose-galactose malabsorption; DIAR16; diarrhea 16; GGM
Parent terms: is a autosomal recessive disease; is a diarrhea; is a glucose metabolism disease; is a Malabsorption Syndromes
